# Development of ureteric derived collecting system

Organism: Homo sapiens
Source: Harmonizome dataset WikiPathways Pathways 2024
Set type: pathway
Association: protein-pathway associations from curated pathways
Measurement: association by literature curation

Genes (60):
- ANOS1 (anosmin 1)
- BMP2 (bone morphogenetic protein 2)
- BMP4 (bone morphogenetic protein 4)
- BMP5 (bone morphogenetic protein 5)
- BMP7 (bone morphogenetic protein 7)
- BMPER (BMP binding endothelial regulator)
- BMPR1A (bone morphogenetic protein receptor type 1A)
- BMPR2 (bone morphogenetic protein receptor type 2)
- CCND1 (cyclin D1)
- CELSR1 (cadherin EGF LAG seven-pass G-type receptor 1)
- CRIM1 (cysteine rich transmembrane BMP regulator 1)
- CTDNEP1 (CTD nuclear envelope phosphatase 1)
- CTNNB1 (catenin beta 1)
- ETV4 (ETS variant transcription factor 4)
- EYA1 (EYA transcriptional coactivator and phosphatase 1)
- FAT4 (FAT atypical cadherin 4)
- FGFR2 (fibroblast growth factor receptor 2)
- FOXC1 (forkhead box C1)
- FRAS1 (Fraser extracellular matrix complex subunit 1)
- FREM1 (FRAS1 related extracellular matrix 1)
- FREM2 (FRAS1 related extracellular matrix 2)
- FST (follistatin)
- GATA3 (GATA binding protein 3)
- GDF11 (growth differentiation factor 11)
- GDNF (glial cell derived neurotrophic factor)
- GFRA1 (GDNF family receptor alpha 1)
- GLI1 (GLI family zinc finger 1)
- GLI2 (GLI family zinc finger 2)
- GLI3 (GLI family zinc finger 3)
- GPC3 (glypican 3)
- GREB1L (GREB1 like retinoic acid receptor coactivator)
- GRIP1 (glutamate receptor interacting protein 1)
- HNF1B (HNF1 homeobox B)
- HOXA11 (homeobox A11)
- HOXD11 (homeobox D11)
- ILK (integrin linked kinase)
- ITGA8 (integrin subunit alpha 8)
- ITGB1 (integrin subunit beta 1)
- LHX1 (LIM homeobox 1)
- MYCN (MYCN proto-oncogene, bHLH transcription factor)
- PAX2 (paired box 2)
- PBX1 (PBX homeobox 1)
- RARA (retinoic acid receptor alpha)
- RARB (retinoic acid receptor beta)
- RARG (retinoic acid receptor gamma)
- RET (ret proto-oncogene)
- ROBO1 (roundabout guidance receptor 1)
- ROBO2 (roundabout guidance receptor 2)
- SALL1 (spalt like transcription factor 1)
- SHH (sonic hedgehog signaling molecule)
- SIX1 (SIX homeobox 1)
- SIX2 (SIX homeobox 2)
- SLIT2 (slit guidance ligand 2)
- SMAD1 (SMAD family member 1)
- SMO (smoothened, frizzled class receptor)
- SPRY1 (sprouty RTK signaling antagonist 1)
- TGFB2 (transforming growth factor beta 2)
- VANGL2 (VANGL planar cell polarity protein 2)
- WNT11 (Wnt family member 11)
- WT1 (WT1 transcription factor)

Link: https://www.wikipathways.org/pathways/WP5053.html
